# hsa-miR-20a-5p

Organism: Homo sapiens
Source: Harmonizome dataset MiRTarBase microRNA Targets
Set type: microRNA
Association: target gene-microRNA associations from low-throughput or high-throughput microRNA targeting studies
Measurement: association by data aggregation

Genes (182):
ABCA3, ADGRE2, ADGRL3, ADSS2, AGO1, AGO4, AKR7A2, ALDH18A1, AP3D1, AP3S2, APP, ARFGEF2, ARHGAP12, ARHGEF7, ARL9, ARPC2, ATL3, ATP8B2, B4GALT2, BACH1, BCL2, BLTP2, BMPR2, BNIP2, BTBD2,
BTN3A1, C11orf68, C9orf78, CCDC47, CCDC88C, CCNB1, CCND1, CCND2, CDK16, CDK19, CDKN1A, CDT1, CEP120, CERS2, COX5A, CTR9, CTSA, DDX5, DLC1, DLG5, DPY19L4, DTX2, E2F1, E2F3, ECI1,
EGLN3, EIF4G2, FBL, FBXO3, FGF7, FHL3, FLNA, FOXJ3, GATA6, GDI2, GPATCH11, GPN2, HAUS2, HEXIM1, HIF1A, HMG20A, IKZF5, IL17RC, INSIG1, INTS3, KDM4D, KIAA1191, KIF2C, KLHL15, L2HGDH,
LAMTOR1, LDHB, LYPD6, MAD1L1, MAGOHB, MAN1C1, MANEAL, MAP3K12, MAPK9, MEF2D, METTL22, MLXIP, MORF4L2, MPHOSPH8, MRPL13, MRS2, MT-ATP6, MUC17, MYC, NAP1L1, NAXE, NCOA3, NCOR2, NETO2, NRAS,
NUDT21, NUP188, NUP214, ORMDL3, P3H4, PAIP1, PAQR5, PBXIP1, PCNX4, PGK1, PHC1, PHF8, PHYH, PLEKHM3, PLXNA1, POGZ, PPAN, PPP2R1A, PPP6R3, PRKD3, PRRC2C, PSD3, PSMD2, PTEN, PTPN23,
PTPRS, PURA, PYGB, RB1, RBL1, RBL2, RBM10, RBM12B, RFC3, RNGTT, RPA2, RPL18A, RPL21, RPL30, RPL31, RPRD1A, RPS10, RPS27, RTF2, RTN2, RUFY2, RUNX1, SARAF, SELENBP1, SEPTIN2,
SIRPA, SLC25A28, SMAD4, SSRP1, STAT3, STIL, TBC1D15, TCEA1, TDRD3, TGFBR2, THBS1, TMEM97, TMX4, TOMM20, TSG101, TUBB, UBE2C, UEVLD, UQCRC1, USP10, VEGFA, VEZF1, WAC, WBP4, WEE1,
XYLT2, YBX1, ZNF331, ZNF398, ZNF598, ZNF706, ZNFX1

Link: http://mirtarbase.mbc.nctu.edu.tw/php/detail.php?mirtid=MIRT000002
